Phenotype: Reduced xanthine dehydrogenase level
Species: Homo sapiens
Database: Human Phenotype Ontology gene annotations
Description: An abnormal reduction in xanthine dehydrogenase level.
Identifier: HP:0003534
Parent terms: is a Abnormal circulating enzyme concentration or activity

Genes with this phenotype in their diseases (2):
- MOCS1 (molybdenum cofactor synthesis 1): sulfite oxidase deficiency due to molybdenum cofactor deficiency type A (OMIM:252150)
- XDH (xanthine dehydrogenase): xanthinuria type I (OMIM:278300)
